# negative regulation of striated muscle tissue development (GO:0045843)

Organism: Danio rerio
Source: FishEnrichr library GO Biological Process GeneRIF Predicted zscore
Set type: genes predicted for the term from their co-expression with genes already linked to it

Genes (97):
net1, cers2b, sulf1, her1, gli2b, igf2bp1, gar1, hspb1, sec31a, myh10, carm1, fzd7a, ybx1, wnt3a, hey1, yap1, ednraa, cyp2aa9, meis3, gsc, frem1b, hes1, myf5, smad1, nog1,
gbx2, her8a, cdon, etsrp, rax, prdm5, barx1, krt8, ewsr1a, hoxd4a, jam3b, zbtb16a, gli2a, plod1a, srgap2, meox1, foxc1a, cdh2, tmem88a, zeb1b, dlx2a, ephb4a, cdkn1ca, gli1, wnt5b,
dlx3b, lft1, alcamb, greb1, selenoh, fgf8a, wls, msgn1, inppl1a, efnb2b, cemip2, olig4, qkia, foxc1b, hapln1a, dla, her2, serpinh1b, nkx2.7, sox9a, vangl2, hoxb1a, dld, hoxc9a, crabp2b,
otx2a, notch1b, boc, gpc4, hes3, fgf3, smo, fbn3, ephb4b, neurog1, lamb1a, selenon, mmp15b, cdx4, pard6gb, epha4a, unc45b, hmcn2, dpy30, gata6, efemp2a, lama1
